Diffuse Mesangial Sclerosis (Disorder)
Homo sapiens, Harmonizome dataset DisGeNET Gene-Disease Associations

Link: https://www.disgenet.org/browser/0/1/0/C0268747
Set type: disease
Association: gene-disease associations curated from genetic association studies
Measurement: genetic association by data aggregation from genome-wide association and other genetic association studies

Genes (20):
- ACTN4 (actinin alpha 4)
- ADA (adenosine deaminase)
- ALB (albumin)
- ARHGDIA (Rho GDP dissociation inhibitor alpha)
- BGN (biglycan)
- DCN (decorin)
- FN1 (fibronectin 1)
- LAMB2 (laminin subunit beta 2)
- NPHS1 (NPHS1 adhesion molecule, nephrin)
- NPHS2 (NPHS2 stomatin family member, podocin)
- NUP107 (nucleoporin 107)
- NUP93 (nucleoporin 93)
- OSGEP (O-sialoglycoprotein endopeptidase)
- PAX2 (paired box 2)
- PDSS2 (decaprenyl diphosphate synthase subunit 2)
- PLCE1 (phospholipase C epsilon 1)
- SGPL1 (sphingosine-1-phosphate lyase 1)
- TP53RK (TP53 regulating kinase)
- WDR73 (WD repeat domain 73)
- WT1 (WT1 transcription factor)
